Atp2b2
Mus musculus, miEAA, miRTarBase mature

microRNAs (29):
- mmu-miR-410-3p
- mmu-miR-687
- mmu-miR-190a-5p
- mmu-let-7f-5p
- mmu-miR-98-5p
- mmu-miR-7b-5p
- mmu-miR-3065-5p
- mmu-miR-369-3p
- mmu-miR-19b-3p
- mmu-let-7d-5p
- mmu-let-7a-5p
- mmu-miR-669b-5p
- mmu-miR-181a-5p
- mmu-miR-301b-3p
- mmu-miR-344d-3p
- mmu-miR-185-5p
- mmu-miR-3473a
- mmu-miR-1897-5p
- mmu-miR-882
- mmu-let-7b-5p
- mmu-let-7i-5p
- mmu-miR-1961
- mmu-miR-374b-5p
- mmu-let-7c-5p
- mmu-let-7g-5p
- mmu-miR-3057-5p
- mmu-miR-344e-3p
- mmu-let-7e-5p
- mmu-miR-3473c
